# CDK18 (cyclin dependent kinase 18)

Organism: Homo sapiens
Source: KEA3, BioGRID 2021 library
Content: binding partners from BioGRID

Interacting proteins (102):
- CDK15 (cyclin dependent kinase 15)
- FGR (FGR proto-oncogene, Src family tyrosine kinase)
- TTC23 (tetratricopeptide repeat domain 23)
- HSP90AB1 (heat shock protein 90 alpha family class B member 1)
- NSRP1 (nuclear speckle splicing regulatory protein 1)
- KRT16 (keratin 16)
- GNB4 (G protein subunit beta 4)
- CDC37 (cell division cycle 37, HSP90 cochaperone)
- FUBP3 (far upstream element binding protein 3)
- DNLZ (DNL-type zinc finger)
- EIF3I (eukaryotic translation initiation factor 3 subunit I)
- CDK16 (cyclin dependent kinase 16)
- EEF2 (eukaryotic translation elongation factor 2)
- MTUS2 (microtubule associated scaffold protein 2)
- HOMER3 (homer scaffold protein 3)
- MTA2 (metastasis associated 1 family member 2)
- MAGED2 (MAGE family member D2)
- ZNF426 (zinc finger protein 426)
- HSP90AA1 (heat shock protein 90 alpha family class A member 1)
- HOOK2 (hook microtubule tethering protein 2)
- TRAF2 (TNF receptor associated factor 2)
- GORASP2 (golgi reassembly stacking protein 2)
- TRPS1 (transcriptional repressor GATA binding 1)
- CA4 (carbonic anhydrase 4)
- PPP5C (protein phosphatase 5 catalytic subunit)
- BAG6 (BAG cochaperone 6)
- ZRANB1 (zinc finger RANBP2-type containing 1)
- RABEP1 (rabaptin, RAB GTPase binding effector protein 1)
- NUTM1 (NUT midline carcinoma family member 1)
- CEP76 (centrosomal protein 76)
- TRIM50 (tripartite motif containing 50)
- EYA2 (EYA transcriptional coactivator and phosphatase 2)
- ACKR2 (atypical chemokine receptor 2)
- TRIM27 (tripartite motif containing 27)
- ZNF438 (zinc finger protein 438)
- LZTS2 (leucine zipper tumor suppressor 2)
- MIPOL1 (mirror-image polydactyly 1)
- CCDC125 (coiled-coil domain containing 125)
- CCDC85B (coiled-coil domain containing 85B)
- CCNK (cyclin K)
- INCA1 (inhibitor of CDK, cyclin A1 interacting protein 1)
- YWHAQ (tyrosine 3-monooxygenase/tryptophan 5-monooxygenase activation protein theta)
- VPS28 (VPS28 subunit of ESCRT-I)
- HAP1 (huntingtin associated protein 1)
- APP (amyloid beta precursor protein)
- SFXN2 (sideroflexin 2)
- KIFC3 (kinesin family member C3)
- RAB3IP (RAB3A interacting protein)
- KRT86 (keratin 86)
- PPP2CB (protein phosphatase 2 catalytic subunit beta)
- GOLGA6L9 (golgin A6 family like 9)
- FKBP5 (FKBP prolyl isomerase 5)
- CCDC88B (coiled-coil and HOOK domain protein 88B)
- ENG (endoglin)
- VPS52 (VPS52 subunit of GARP complex)
- MID2 (midline 2)
- CBY1 (chibby 1, beta catenin antagonist)
- GOLGA2 (golgin A2)
- YWHAB (tyrosine 3-monooxygenase/tryptophan 5-monooxygenase activation protein beta)
- STUB1 (STIP1 homology and U-box containing protein 1)
- DPF2 (double PHD fingers 2)
- TRIM54 (tripartite motif containing 54)
- CCDC102B (coiled-coil domain containing 102B)
- PIBF1 (progesterone immunomodulatory binding factor 1)
- P3H1 (prolyl 3-hydroxylase 1)
- KRT40 (keratin 40)
- LARP7 (La ribonucleoprotein 7, transcriptional regulator)
- FSD2 (fibronectin type III and SPRY domain containing 2)
- DYRK1A (dual specificity tyrosine phosphorylation regulated kinase 1A)
- FBXW7 (F-box and WD repeat domain containing 7)
- RBM4 (RNA binding motif protein 4)
- CCNDBP1 (cyclin D1 binding protein 1)
- PNMA1 (PNMA family member 1)
- CTSB (cathepsin B)
- MTR (5-methyltetrahydrofolate-homocysteine methyltransferase)
- HSP90AA5P (heat shock protein 90 alpha family class A member 5, pseudogene)
- AK8 (adenylate kinase 8)
- KRT31 (keratin 31)
- PPFIA1 (PPFI scaffold protein A1)
- HMBOX1 (homeobox containing 1)
- FAAP100 (FA core complex associated protein 100)
- TSGA10 (testis specific 10)
- LARP4B (La ribonucleoprotein 4B)
- HEXIM1 (HEXIM P-TEFb complex subunit 1)
- TTC29 (tetratricopeptide repeat domain 29)
- CDK5 (cyclin dependent kinase 5)
- DUSP7 (dual specificity phosphatase 7)
- BLZF1 (basic leucine zipper nuclear factor 1)
- MASTL (microtubule associated serine/threonine kinase like)
- YWHAE (tyrosine 3-monooxygenase/tryptophan 5-monooxygenase activation protein epsilon)
- ZNF774 (zinc finger protein 774)
- CCND3 (cyclin D3)
- UBL4A (ubiquitin like 4A)
- KRT34 (keratin 34)
- KRT15 (keratin 15)
- FXR1 (FMR1 autosomal homolog 1)
- MAD1L1 (mitotic arrest deficient 1 like 1)
- RPL37A (ribosomal protein L37a)
- KRT75 (keratin 75)
- CBY2 (chibby family member 2)
- TRAF1 (TNF receptor associated factor 1)
- REL (REL proto-oncogene, NF-kB subunit)
